# Condensed Nuclear Chromosome (GO:0000794)

Organism: Homo sapiens
Source: Enrichr library GO Cellular Component 2026
Set type: genes annotated to a Gene Ontology cellular component
Resource: http://www.geneontology.org/

Genes (30):
BRD4 CHEK1 CHMP1A DMC1 IHO1 KIFAP3 LRPPRC MEI4 NIFK NOL6 P3H4 PSMC3IP RAD50 RAD51 RCC1 REC114 RGS12 RRS1 SHOC1 SMC1A SUV39H1 SYCE1 SYCE2 SYCE3 SYCP1
SYCP2 SYCP3 TEX12 TTN TUBG1
